Organism: Schizosaccharomyces pombe
Source: Gene Ontology annotations
Aspect: biological process
Evidence codes: IEA electronic annotation; ISM sequence model

Genes annotated directly (3):
- pet801 (mitochondrial carrier, S-adenosylmethionine): involved in, IEA
- pet802 (S-adenosylmethionine transporter): involved in, IEA
- SPOM_SPCC285.05: involved in, ISM

GO term: purine nucleoside transmembrane transport
The process in which a purine nucleoside is transported across a membrane. A purine nucleoside is a purine base covalently bonded to a ribose or deoxyribose sugar.
Identifier: GO:0015860
Synonyms: purine nucleoside membrane transport
Parent terms: is a purine-containing compound transmembrane transport; is a nucleoside transmembrane transport
